Set: Paroxysmal non-kinesigenic dyskinesia ORPHA:98810
Species: Homo sapiens
Database: Enrichr library Orphanet Augmented 2021
Set type: genes associated with a disease
Resource: http://www.orphadata.org/

Genes (102):
AGPAT1, AJM1, ANKRD24, ARF3, ATN1, ATP6AP1, ATP6V0C, BAD, BSCL2, BTBD2, C11orf68, CALM3, CALY, CAMTA2, CHADL, CKB, CPLX1, CRELD1, CRTC1, CYB5R3, DAGLA, DENND6B, DLGAP4, DYNLRB1, ENTPD6,
FAIM2, FLOT1, FN3K, GABRD, GAS2L1, GDI1, GPR137, GPX4, GRIN1, HAPLN2, HCFC1R1, HDAC11, HPCA, HSD11B1L, LY6H, MAPK8IP1, MAPRE3, MCRIP1, MICALL2, MIR1199, MLF2, MRPL41, NAPA, NCKIPSD, NPDC1,
NRSN2, PACS2, PIP5K1C, PLD3, PNCK, PNKD, PPDPF, PPP1R16A, PPP2R1A, PRKAR1B, PRR36, PRRT1, PRRT2, PRXL2B, PSD, PTMS, PTOV1, RAB11B, RAB3A, RFNG, RGS11, RHBDD2, RNF208, ROGDI, RTL8C,
RTN2, RTN3, RUSC1, SCAMP5, SCRT1, SELENOW, SLC22A17, TBC1D17, TCEA2, TMEM151A, TMEM178A, TMEM59L, TMEM9, TMEM94, TOLLIP, TP53INP2, TUBG2, USP11, VAMP2, VPS28, WBP1, WBP2, WDR13, ZFTRAF1, ZMIZ2,
ZNF358, ZNF444
